Transcription factor: PRDM13 (PR/SET domain 13)
Species: Homo sapiens
Database: ChEA3, Enrichr query co-occurrence library
Content: the 300 genes that most often appear with the factor in gene lists submitted for enrichment analysis

Co-occurring genes (295):
POU4F1 LHX2 SLC6A2 ONECUT2 PAX6 PITX2 ZIC1 POU3F2 NR2E1 BARHL2 SHOX2 DMRTA2 NR2F2 LHFPL3 EBF3 GATA4 FEZF2 LPAR1 LHX5 EN1 CACNA1A EOMES PCDH8 LHX1 TRPM2
CELF4 FOXG1 PTP4A3 OTP AURKB PAX3 TBX15 PAX7 TLX3 PAX9 ANK1 OSER1 POU4F2 BCL11A NCOA3 TFAP2A INSM1 PAX2 UNCX NPTX2 LHX8 EN2 MSX1 ONECUT1 NR4A2
NRN1 HHAT MECOM CHD6 HOXC13 BARX1 WT1 PXDN EBF1 GBX2 EPHA7 ELAVL2 SIM1 SOX1 SP8 TFAP2B FOXD3 SKOR1 PLPPR3 PRDM8 GATA3 IRX5 NR2F1 EBF2 SALL3
ZBTB16 GAD1 NXPH1 CYP26B1 DLEC1 PITX1 SIM2 ESRRG FOXE1 KLF4 ZIC4 GDF15 BDNF ISL1 SIX2 PTPRN2 CXCR4 IRX3 HOXD11 NEUROG2 PDGFRA LRIG1 NR5A2 SGK1 BHLHE40
MEIS1 CACNA1B SATB2 CBLN1 OLIG3 MSX2 MAFB DLX5 GRIK5 CYP26A1 LHX9 FOXF2 EGR1 FOXB1 ALX4 NFIA SOX11 ALDH1A2 TWIST1 FOXC1 BMP7 GSX1 NEUROG1 HOXC4 OTX1
POU3F3 SOX17 DBX1 ADM ZIC2 FOXA2 HOXD13 OLIG2 MEIS2 BHLHE22 TLX1 OLFM1 PAX5 DPP6 IRX4 MOCOS FZD9 FLRT2 BCL11B NTRK2 POU3F1 RUNX3 NEFM PRDM16 CUX2
TAC1 GATA6 RFX4 OTX2 MRTFA HRK GDNF SOX9 EFNA5 LMX1A FOXP2 TBX4 IRX1 HOOK2 HOXA5 SALL1 NTM CADM1 SHANK2 HOXB3 FOXA1 ADCYAP1 LGALSL RGS20 LMX1B
IGSF21 PRDM1 IRX2 BARHL1 PROX1 NEUROD1 AJAP1 NRG1 PLXNC1 HOXB9 FOXD1 RBFOX1 GAD2 DLX1 RUNX1T1 CRMP1 PCDHGA5 HOXC6 TBR1 ROBO3 NEFL ZIC5 DCC CBFA2T3 CDH19
MNX1 HMX1 HOXD10 CAMTA1 RELN PHOX2B HAND2 EYA4 ASCL1 NRXN3 WNT5A ADGRB1 NRXN1 TINAGL1 SIX3 INA VAX1 TFAP2C PTF1A SPOCK1 PCDH17 CACNA1E FOS RYR2 TNXB
CDH2 LBX1 NPPC SFRP2 TBX18 GFI1 ATF3 DLX2 HOXD9 FOXL2 LIN28B EGR2 TBX1 SP9 PCDH10 VGF RORA EPHA10 PPP2R2C CCND2 SLC32A1 EVX2 SLIT2 SLC12A5 SOX2
TSHZ3 SLC6A15 CDH4 NFIB CASZ1 GABRB3 BARX2 GLI2 LHX4 GRIK3 DLX6 LGALS12 PDE4D IRF4 SORCS3 BMP2 NMNAT2 CELSR1 EPHB1 EGR3 OSR2 DMRT2 SLITRK5 CXCL12 ACTA1
ISL2 HOXB8 EDNRB LHX3 NR5A1 NPTX1 KCNMA1 RNF220 FGFR3 ADRA2C EVX1 EMX1 TCERG1L RGMA HIC1 EPHA5 GATA2 SDK1 DDX11 ATOH1
